Organism: Homo sapiens
Source: ChEA3, ARCHS4 co-expression library
Content: the 300 genes whose expression follows the factor's most closely across public RNA-seq samples

Co-expressed genes (300):
MRC2, CFAP144P1, COL9A2, BARX1, CCDC188, TXNDC2, FAM187B, TWIST2, RHOBTB3, TWIST1, CAP1, PRM3, YBX1, RNF151, GARIN6, DNAJA1P5, HOMER2P2, TBC1D28, GOLGA6L7, GOLGA6D, DNAJB8, GOLGA6L10, EVX2, PCOLCE, GOLGA6L2,
ACTL7B, CITED4, PRR30, GOLGA6L5P, ADGRA2, GARIN5B, SRRM5, CCDC185, KIF2B, SPATA3, GOLGA6B, GARIN3, COL6A1, SPATA31D5P, PTK7, SPATA31A1, GOLGA6L22, DDR2, H1-7, GARIN1B, GOLGA6L3P, SPATA31D1, SPATA31F1, ACTRT2, PCSK4,
DUSP21, TRIM42, CCDC54, SPPL2C, COL6A2, TPPP2, SPANXN5, UBL4B, OR4A4P, GIGYF2, HOMER2P1, SPATA31C2, GOLGA6L6, MMP2, SLC25A1P3, TBC1D3P2, AHRR, MXRA8, ADAM6, PFN3, COL5A2, MMP14, MEX3B, TSSK2, OR2H1,
TBC1D3F, ADAM33, CABS1, GOLGA2P6, ACTRT1, TNP1, FKBP10, TIMP2, TBC1D3B, OR7E156P, SMCP, PRRX1, SPATA31A3, LELP1, CALU, UBQLN3, TMCO5B, TBC1D3P1, TMEM191C, H1-9P, CDKN2C, GTF2IP20, STPG3, TRAM2, MKX,
SPATA31F2P, SPATA32, GTF2IP12, BMP8B, PAGE3, TBX18, ODF1, MAFG, SYDE1, PRM2, COL1A1, SPATA31A5, FRMD6, SPATA31D3, NUMBL, RNASEH1P2, CLMP, PPP1R2C, P3H1, PRRX2, AP2A1, SCARF2, HOXC6, COL16A1, SPZ1,
TBC1D3G, FOXD1, MROH5, LOXL1, CER1, SLC6A2, GARIN4, RCN3, NUP210P1, ALDH1L2, GOLGA6C, AKAP4, SPATA31E1, TMEM191A, CEMIP, CCDC196, OR7E104P, SLIT3, CCDC63, CST8, EMILIN1, COL1A2, EVC, PPT1, OXTR,
PDSS1P2, RECK, IQGAP3, SPATA31C1, ACSBG2, UBQLNL, FKBP9, GOLGA6L17P, ACKR4, FSTL1, KIRREL1, ELOA2, SORBS3, OSR2, KIFC1, OR5E1P, HOXA11, FNDC8, ZBTB47, LMNB2, THBS2, CD248, NSUN4, NFATC4, EIF4G1,
P4HA2, PRSS12, NPIPB6, SPATA12, MXRA5, NPIPB4, CAVIN1, VASN, GTSF1L, LAMC1, TP53TG3HP, SMKR1, UBE2S, VEGFC, BPIFA3, FSCB, FBLN2, DRICH1, TMEM119, LOXL2, CLK2P1, EIF4A1P5, VN1R32P, CHI3L1, HAND2,
KANK2, FBN1, HAPLN1, AFAP1, PRRC2A, VARS1, PDGFRB, COL5A1, EFEMP2, PRSS37, CDH11, ABL1, LOX, HDLBP, COL6A3, ZC3H18, LZTS2, KPNB1, EHD2, COL12A1, RAD23B, WNT5A, TTLL8, CPAP, TSSK1B,
TBC1D26, IQCF6, ODF2, RAB11FIP5, CTSK, HOXC4, CTAGE1, HEG1, CARM1, TCP11, LRRIQ4, PRM1, INPPL1, HMGB4, DBN1, TSSK6, MARVELD1, FAM20C, GARIN2, LAMB2, OR11K1P, HLA-F, NRARP, FOXO6, PLOD1,
CALR3, SIGLEC20P, NFIC, MS4A14, PABPC4, SUN5, LRTM3, PLSCR2, SERPINH1, TNFRSF11B, OR2J3, HNRNPUL1, LRRC59, RASSF8, ACTN4P1, COL13A1, HS3ST3A1, ACTL9, ARL2BPP3, ECM1, ZCCHC13, TSKS, P3H3, MYO1C, TEAD1,
RET, MEX3D, RGS5, GOLGA6A, CIMAP1D, AEBP1, GOLGA8F, FBXO39, GOLGA8K, EXT1, CCER1, P4HB, NT5E, TRMT5, SSC5D, DNAAF3, SPANXN1, SLC39A7, LAMA4, HOXB3, PLOD3, SH3PXD2A, GPX8, TNC, ADAMTSL1

Transcription factor: SHOX2 (SHOX homeobox 2)
